primary cutaneous T-cell non-Hodgkin lymphoma
Rattus norvegicus, Rat Genome Database disease ontology annotations

A peripheral T-cell lymphoma that has material basis in a mutation of T cells.

Identifier: DOID:0060061
Synonyms: cutaneous T-cell lymphoma; cutaneous T-cell lymphomas; granulomatous slack skin
Parent terms: is a peripheral T-cell lymphoma
Child terms with annotated genes: subcutaneous panniculitis-like T-cell lymphoma (1); Sezary's disease (26); mycosis fungoides (5); Lymphomatoid Papulosis (3)
Evidence codes: ISO sequence orthology

Genes annotated directly (28):
- Il4 (interleukin 4): ISO PMID:7963654
- Arid1a (AT-rich interaction domain 1A): ISO from CTD PMID:26192916
- Atm (ATM serine/threonine kinase): ISO from CTD PMID:26192916
- Stat5b (signal transducer and activator of transcription 5B): ISO from CTD PMID:26192916
- Prkcq (protein kinase C, theta): ISO from CTD PMID:26192916
- Mcl1 (MCL1 apoptosis regulator, BCL2 family member): ISO from CTD PMID:12754746
- Dnmt3a (DNA methyltransferase 3 alpha): ISO from CTD PMID:26192916
- Ccr6 (C-C motif chemokine receptor 6): ISO PMID:22048239
- Tnfaip3 (TNF alpha induced protein 3): ISO from CTD PMID:26192916
- Ccl26 (C-C motif chemokine ligand 26): disease progression, ISO PMID:20505746
- Irf4 (interferon regulatory factor 4): ISO from CTD PMID:26192916
- Rhoa (ras homolog family member A): ISO from CTD PMID:26192916
- Mir22 (microRNA 22): ISO from CTD PMID:26244872
- Cd28 (Cd28 molecule): ISO from CTD PMID:26192916
- Il18 (interleukin 18): ISO PMID:16428475
- Cdkn2a (cyclin-dependent kinase inhibitor 2A): ISO from CTD PMID:26192916 | disease progression, ISO PMID:20118908
- Bax (BCL2 associated X, apoptosis regulator): ISO from CTD PMID:12754746
- Ctla4 (cytotoxic T-lymphocyte-associated protein 4): ISO from CTD PMID:26258847
- Plcg1 (phospholipase C, gamma 1): ISO from CTD PMID:26192916
- Ctcf (CCCTC-binding factor): ISO from CTD PMID:26192916
- Tp53 (tumor protein p53): ISO from CTD PMID:26192916
- Cdkn2b (cyclin-dependent kinase inhibitor 2B): disease progression, ISO PMID:20118908
- Ccl20 (C-C motif chemokine ligand 20): disease progression, ISO PMID:22048239
- Braf (B-Raf proto-oncogene, serine/threonine kinase): ISO from CTD PMID:26192916
- Fas (Fas cell surface death receptor): ISO from CTD PMID:26192916
- Zeb1 (zinc finger E-box binding homeobox 1): ISO from CTD PMID:26192916
- Nfkb2 (nuclear factor kappa B subunit 2): ISO from CTD PMID:26192916
- Card11 (caspase recruitment domain family, member 11): ISO from CTD PMID:26192916

Further genes annotated to more specific terms (25):
Kmt2c, Mapk1, Il2rg, RT1-Bb, Rb1, Cdkn1b, Crebbp, Brd9, Hif1a, Rps6ka1, Sod2, Kmt2d, Stat4, Tnfsf8, Tet2, Tgfb1, Chd3, Prkg1, Tnfrsf1b, Havcr2, Pten, Smarca4, Clu, Ccr4, Bcl10
